Organism: Homo sapiens
Source: HumanCyc, ConsensusPathDB

Genes (4):
UCK2, CDA, UCKL1, UCK1

Pathway: pyrimidine ribonucleosides salvage I
